# hereditary spastic paraplegia 42

Organism: Rattus norvegicus
Source: Alliance of Genome Resources disease annotations
Evidence codes: IEA electronic annotation

A hereditary spastic paraplegia that has material basis in mutation in the SLC33A1 gene on chromosome 3q25.31.

Associated genes (1):
- Slc33a1 (solute carrier family 33 member 1): implicated via orthology, IEA based on SLC33A1 (Hsa)

Identifier: DOID:0110794
Synonyms: autosomal dominant spastic paraplegia 42; autosomal dominant spastic paraplegia type 42; SPG42
Parent terms: is a autosomal dominant disease; is a hereditary spastic paraplegia
